Organism: Homo sapiens
Source: miEAA, NPInter mature

microRNAs (14):
- hsa-miR-138-2-3p
- hsa-miR-641
- hsa-miR-323a-3p
- hsa-miR-4458
- hsa-miR-340-5p
- hsa-miR-760
- hsa-miR-885-3p
- hsa-miR-200a-3p
- hsa-miR-136-3p
- hsa-miR-660-5p
- hsa-miR-2355-5p
- hsa-miR-543
- hsa-miR-200b-3p
- hsa-miR-26a-2-3p

microRNA set: CLEC2B
